establishment of meiotic sister chromatid cohesion
Rattus norvegicus, Gene Ontology annotations

The process in which the sister chromatids of a replicated chromosome become joined along the entire length of the chromosome during S phase during a meiotic cell cycle.

Identifier: GO:0034089
Parent terms: is a establishment of sister chromatid cohesion; part of meiotic sister chromatid cohesion
Aspect: biological process
Evidence codes: IBA biological aspect of ancestor; ISO sequence orthology; ISS sequence or structural similarity

Genes annotated directly (1):
- Stag3 (STAG3 cohesin complex component): involved in, ISS; IBA; ISO
